Organism: Rattus norvegicus
Source: Rat Genome Database disease ontology annotations
Evidence codes: ISO sequence orthology

Genes annotated directly (2):
- Chrna3 (cholinergic receptor nicotinic alpha 3 subunit): ISO from ClinVar PMID:25741868
- Adcyap1 (adenylate cyclase activating polypeptide 1): ISO from CTD PMID:8637627

Further genes annotated to more specific terms (4):
- Orai1 (ORAI calcium release-activated calcium modulator 1)
- Gnb2 (G protein subunit beta 2)
- Stim1 (stromal interaction molecule 1)
- Ptpn11 (protein tyrosine phosphatase, non-receptor type 11)

Disease: Miosis
Pupillary constriction. This may result from congenital absence of the dilatator pupillary muscle, defective sympathetic innervation, or irritation of the CONJUNCTIVA or CORNEA.
Identifier: DOID:9003165
Synonyms: Constricted Pupil; Constricted Pupils; Mioses; Persistent Miosis; Pupillary Miosis; Small Pupil
Parent terms: is a pupil disease
Child terms with annotated genes: Stormorken syndrome (2); Horner's syndrome (2)
